Organism: Homo sapiens
Source: Enrichr library Rummagene signatures
Set type: gene sets mined from supplementary tables of open-access papers
Resource: https://rummagene.com/

Labelled down (143):
DCX PRC1 EZH2 MLLT11 SPIN1 SLC18A3 KIDINS220 IGSF3 ZNF735 ZNF292 HSDL1 HDAC2 RUNX1T1 XPR1 ISLR2 VCAN PKIA CHML ZNF679 MEX3A VASH2 PYGO1 FBXO30 TOP2A RUFY3
ZEB2 MAPK8 PPIP5K2 DPYSL5 CGGBP1 RALGPS1 UBTD2 REEP1 ACAT2 SCN9A TUSC3 NKAIN1 KCTD7 HMGCS1 SYT4 AZIN1 ASXL3 TCF4 NFIB KLF7 B3GNT5 CENPF KIAA0319 DYRK2 KIAA0408
FAT4 IVNS1ABP ZNF704 CNOT6 BACH2 KLHDC8A SLC44A5 ROBO1 SYT6 TOP2B NEXMIF NEO1 ZNF506 LIN7C DCC PANX1 ZNF711 IGSF9 TMSB15A LRRN3 RND3 MARCKSL1 GLRA2 CRMP1 MATCAP2
SRGAP1 MTSS1 LBR LMNB1 KLHL9 DAAM1 CXCR4 DLX2 AP3M1 PBX1 FNBP1L ZNF486 ADNP GNG2 SLC39A6 SOX11 EIF4G2 TUBB3 CDH2 EPHB2 RBMX FRMD3 STMN1 NETO2 CHODL
IDH1 CDC20B SLCO5A1 EPHA3 PRSS12 DDX6 GAS2L3 ANKRD50 DOK4 SESTD1 PPP1R14C NFE2L3 PHF6 RFX7 PDIK1L MKI67 PBRM1 DACT1 KLF12 TRIM13 FAM117B RNF2 HMGCR TMEM131L PLXNC1
NRAS SH3GLB1 TTC28 SETBP1 SOX4 ST6GAL2 CCDC112 N4BP2 JPT1 TRIM67 STMN2 DPYSL3 NSG1 NRP1 PTPRO ZNF722 LRRC55 ST8SIA2

Gene set: PMC9675452-jciinsight-7-162101-s237.xlsx-DEGs-Rh Zhu Hipp Hs Hipp Term-v-Pre Down
Study: PMC9675452
